# developmental and epileptic encephalopathy 72

Organism: Homo sapiens
Source: Alliance of Genome Resources disease annotations
Evidence codes: IAGP association of genotype and phenotype

A developmental and epileptic encephalopathy characterized by onset around 5 months of age of infantile spasms, hypsarrhythmia on EEG, and severely delayed psychomotor development with impaired or absent walking and language skills that has material basis in heterozygous mutation in the NEUROD2 gene on chromosome 17q12.

Associated genes (1):
- NEUROD2 (neuronal differentiation 2): implicated, IAGP

Identifier: DOID:0112208
Synonyms: DEE72; early infantile epileptic encephalopathy 72; EIEE72; NEUROD2-RELATED CONDITION
Parent terms: is a early infantile epileptic encephalopathy; is a autosomal dominant disease; is a developmental and epileptic encephalopathy
